# costamere

Organism: Drosophila melanogaster
Source: Gene Ontology annotations
Aspect: cellular component
Evidence codes: IDA direct assay

Regular periodic sub membranous arrays of vinculin in skeletal and cardiac muscle cells, these arrays link Z-discs to the sarcolemma and are associated with links to extracellular matrix.

Genes annotated directly (3):
- kon (kon-tiki): located in, IDA PMID:24794494
- mys (myospheroid): located in, IDA PMID:21347281; IDA PMID:26110760
- Scgdelta (Sarcoglycan delta): located in, IDA PMID:17855453

Identifier: GO:0043034
Parent terms: is a cellular anatomical structure; part of myofibril
